ZNF316 (zinc finger protein 316)
Homo sapiens, ChEA3 tissue library, liver

Content: genes co-expressed with the factor in samples of this tissue

Co-expressed genes (300):
TEPSIN, FBRSL1, BICRA, CFAP410, NEURL4, CROCC, ZSWIM8, SIX5, CLASRP, CAPN15, MNT, CLCN7, RP11-291L22.9, ZSWIM9, WDR81, PPP1R12C, AMPD2, MAP3K10, PLEKHM2, AP5Z1, TYK2, PPP1R9B, VPS9D1, GRAMD1A, FAM157A,
EML3, CCDC9, ZNF598, SLC4A2, BAHD1, DHX34, ARAP1, MTA1, WDR24, INPP5E, ZNF205, ZMIZ2, TNK2, RFX1, ANAPC2, CIC, E4F1, ZNF865, FBRS, AP000347.4, SNAPC4, SCAF1, GTF2IP13, VPS51, DOT1L,
TMEM259, ZNF628, MAP2K7, PTPN23, RP11-384K6.6, ELL, MIB2, EDC4, SGSM2, GGA1, TAF1C, DENND4B, LBX2, CAMTA2, SLC12A9, LMNTD2, HDAC10, MAN2C1, RP11-250H24.2, SH2B1, SKOR1, NCKAP5L, SIGLEC16, GAK, CACTIN,
PPP1R35, SLC26A11, CDK3, IL17RA, TELO2, INTS1, SH3BP1, CC2D1B, ZDHHC8, RP11-1212A22.1, GIGYF1, TSC2, ERF, EPN1, CTD-3088G3.8, XAB2, SSPOP, ANO8, AC018755.18, CEP131, NAA60, WDTC1, MAU2, SBNO2, RNASE3,
REXO1, RP11-106M3.2, FBXL19, GAPDHS, AC004840.8, ZBTB32, OPLAH, PCBP1, RP11-274B21.12, ZNF219, LRCH4, TRAPPC14, RP11-274B21.3, AP000347.2, TUBGCP6, MROH1, AGAP2, DGCR8, TSPEAR, RP11-206L10.2, ADAMTSL4, MAZ, ZBTB45P2, RNF44, OGFR,
RP11-949J7.8, ZNF787, MAPK8IP3, RAB43, ATXN2L, BRF1, PRMT2IP, CPSF1, ZNF513, PYY2, PRR14, ZFP41, ATG2A, AGAP6, DGKZ, HCAR2, ALX3, PHRF1, CA3, TNRC18, MDC1, SPNS1, RIPOR1, SH3BP5L, EEF1D,
INTS15, SMURF1, HCG9P5, CXXC1, ZNF839, ZNF335, RP11-141C7.2, RP11-574K11.31, IGHMBP2, PPP1R37, CRTC1, MAPK8IP1, RPS6KB2, RP11-551L14.8, PLA2G6, SCRIB, PKD1P6, GHRL, RELT, LZTR1, RP11-727F15.14, CCDC154, ENGASE, MBLAC1, AF011889.5,
CD101, CRAMP1, AKAP17A, SF3A2, INTS3, DLGAP4, GTF2IP20, RPH3A, RP11-958N24.1, SHC2, PER1, SDHAP1, AGAP4, BAG3, DEF8, DCAF15, TRIOBP, ZNF467, UNKL, HCAR3, PRPF31, ZNF444, IGHJ2, SAP25, AGAP10P,
ZFPM1, RNPEPL1, TJAP1, FMNL1, RAB44, ARHGAP4, NPEPL1, ZC3H3, PNPLA6, NISCH, ZNF337, KIAA1614, RP11-514P8.6, AFG3L1P, CHFR, OS9, FBXL6, ZBTB45, CHTOP, BTBD2, RNF126, MIDN, BTG1P1, WIZ, GRK2,
TESK1, PIK3R6, CERS2, MAP3K11, BAG6, TBC1D3B, ZNF282, ZBTB45P1, POLRMT, TPSP2, R3HDM2, MORC2, RHOT2, RP11-69H7.2, CSNK1G2, NDOR1, ATP13A1, MEF2B, ARHGAP33, TLNRD1, CICP16, SH3TC1, MATN1, SPDYE12, TPCN2,
PELI3, ZNF710, BAHCC1, EEF1DP2, PCBP2, EXOC3L2, CRTC2, INCA1, BCRP1, SAFB2, RP11-274B21.2, PPIEL, SORBS3, PKD1P1, LDC1P, AKT1, SETD1A, SELENON, AC073464.7, RAB28P5, RNF215, FAAP100, AMDHD2, BRAT1, IGHJ1,
PACS2, SBF1, PPIL2, FAM86B3P, NUP210P3, TP53I13, TMEM184A, VPS11, AGAP3, CELF6, ZNF783, RNF31, ARIH2, CSPG4P10, FAM229A, RP11-392E22.5, TNFRSF13B, CEBPB, STAC3, SART1, SLC38A10, ZFP92, SHISAL2A, ZNF777, RP11-236F9.2
